Compound: PHENACEMIDE
Species: Homo sapiens
Database: Probes & Drugs

Targets (10):
- SCN9A (sodium voltage-gated channel alpha subunit 9): blocker; drug target
- SCN3A (sodium voltage-gated channel alpha subunit 3): blocker; drug target
- SCN5A (sodium voltage-gated channel alpha subunit 5): blocker; drug target
- SCN7A (sodium voltage-gated channel alpha subunit 7): blocker; drug target
- SCN8A (sodium voltage-gated channel alpha subunit 8): blocker; drug target
- SCN1A (sodium voltage-gated channel alpha subunit 1): blocker; drug target
- SCN10A (sodium voltage-gated channel alpha subunit 10): blocker; drug target
- SCN11A (sodium voltage-gated channel alpha subunit 11): blocker; drug target
- SCN2A (sodium voltage-gated channel alpha subunit 2): blocker; drug target
- SCN4A (sodium voltage-gated channel alpha subunit 4): blocker; drug target
